Organism: Mus musculus
Source: singleCellBase
Tissue: Gastrocnemius muscle

Markers, PMID 31462499 (3):
- Ly6d (lymphocyte antigen 6 family member D)
- Ighm (immunoglobulin heavy constant mu)
- Igkc (immunoglobulin kappa constant)

Cell type: Plasmacytoid dentritic cells, Gastrocnemius muscle
Papers: Neutrophils promote tumor resistance to radiation therapy
